hand strength
Homo sapiens, Harmonizome dataset GAD Gene-Disease Associations

disease cluster belonging to disease group aging (Genetic Association Database)

Set type: disease
Association: gene-disease associations curated from genetic association studies
Measurement: genetic association by data aggregation from genome-wide association and other genetic association studies

Genes (10):
SETBP1 GALNT17 OLFM3 PCDH15 AFF2 ATRNL1 CSMD1 TTLL1 CLHC1 PDZRN4
